Organism: Homo sapiens
Source: Enrichr library Rare Diseases GeneRIF Gene Lists
Set type: genes associated with a disease
Resource: https://www.ncbi.nlm.nih.gov/gene/about-generif

Genes (11):
VCAN, COL9A2, ABCA4, LOXL3, COL11A1, FZD4, COL2A1, COL9A1, COL11A2, LRP2, COL9A3

Gene set: Stickler syndrome
